Organism: Mus musculus
Source: Alliance of Genome Resources curated wild-type expression
Aspect: anatomical structure

Genes expressed here (23):
- Ralgds (ral guanine nucleotide dissociation stimulator): (TS28, immunohistochemistry) PMID:16580637
- Rpusd4 (RNA pseudouridylate synthase domain containing 4): (TS28, RNA in situ)
- Bicc1 (BicC family RNA binding protein 1): (TS28, RNA in situ) PMID:11231089
- Kpna3 (karyopherin subunit alpha 3): (TS28, immunohistochemistry) PMID:26399853
- Kit (Kit proto-oncogene receptor tyrosine kinase): (TS28, RNA in situ) PMID:1699718
- Gata4 (GATA binding protein 4): (TS28, RNA in situ) PMID:9231805
- Dnmt1 (DNA methyltransferase 1): (TS28, RNA in situ) PMID:9794235
- Nr5a2 (nuclear receptor subfamily 5, group A, member 2): (TS27, RNA in situ) PMID:16003771
- Aspm (abnormal spindle microtubule assembly): (TS28, RNA in situ) PMID:12351193
- H3f3a (H3.3 histone A): (TS28, RNA in situ) PMID:9415489
- Tnc (tenascin C): (TS28, RNA in situ)
- Kpna2 (karyopherin subunit alpha 2): (TS28, RNA in situ)
- Lama1 (laminin, alpha 1): (TS28, RNA in situ)
- Plag1 (pleiomorphic adenoma gene 1): (TS28, RNA in situ) PMID:15606491
- Padi6 (peptidyl arginine deiminase, type VI): (TS28, RNA in situ) PMID:20659469
- Ddx4 (DEAD box helicase 4): (TS28, immunohistochemistry) PMID:27148974
- Gtsf1 (gametocyte specific factor 1): (TS28, immunohistochemistry) PMID:18706558; (TS28, RNA in situ) PMID:18706558
- Wt1 (WT1 transcription factor): (TS28, RNA in situ)
- Sohlh2 (spermatogenesis and oogenesis specific basic helix-loop-helix 2): (TS28, immunohistochemistry) PMID:16765102
- Zar1 (zygote arrest 1): (TS28, RNA in situ) PMID:12539046; (TS28, immunohistochemistry) PMID:12539046
- Tdg (thymine DNA glycosylase): (TS28, RNA in situ) PMID:9794235
- Lamb1 (laminin B1): (TS28, RNA in situ)
- Faap20 (Fanconi anemia core complex associated protein 20): (TS28, knock-in reporter) PMID:25917546

Further genes annotated to more specific terms (45):
- B4galt2 (UDP-Gal:betaGlcNAc beta 1,4- galactosyltransferase, polypeptide 2)
- Bbs7 (Bardet-Biedl syndrome 7)
- Bcas2 (BCAS2 pre-mRNA processing factor)
- Ccm2 (cerebral cavernous malformation 2)
- Chtf18 (CTF18, chromosome transmission fidelity factor 18)
- Cyp19a1 (cytochrome P450, family 19, subfamily a, polypeptide 1)
- Elavl2 (ELAV like RNA binding protein 2)
- Figla (folliculogenesis specific basic helix-loop-helix)
- Folr1 (folate receptor alpha)
- Foxl2 (forkhead box L2)
- Gata6 (GATA binding protein 6)
- Hnrnpm (heterogeneous nuclear ribonucleoprotein M)
- Hoxd1 (homeobox D1)
- Hsd3b1 (hydroxy-delta-5-steroid dehydrogenase, 3 beta- and steroid delta-isomerase 1)
- Lbx2 (ladybird homeobox 2)
- Lhx8 (LIM homeobox protein 8)
- Marf1 (meiosis regulator and mRNA stability 1)
- Ncoa2 (nuclear receptor coactivator 2)
- Nlrp14 (NLR family, pyrin domain containing 14)
- Nlrp4c (NLR family, pyrin domain containing 4C)
- Nlrp5 (NLR family, pyrin domain containing 5)
- Nlrp9b (NLR family, pyrin domain containing 9B)
- Npm1 (nucleophosmin 1)
- Npm2 (nucleophosmin/nucleoplasmin 2)
- Npm3 (nucleoplasmin 3)
- Nr5a1 (nuclear receptor subfamily 5, group A, member 1)
- Nr6a1 (nuclear receptor subfamily 6, group A, member 1)
- Pard6a (par-6 family cell polarity regulator alpha)
- Pdcd10 (programmed cell death 10)
- Prdx2 (peroxiredoxin 2)
- Rab23 (RAB23, member RAS oncogene family)
- Ric8a (RIC8 guanine nucleotide exchange factor A)
- Smchd1 (SMC hinge domain containing 1)
- Stat3 (signal transducer and activator of transcription 3)
- Stc1 (stanniocalcin 1)
- Sycp2l (synaptonemal complex protein 2-like)
- Tbp (TATA box binding protein)
- Tbpl2 (TATA box binding protein like 2)
- Tbx4 (T-box 4)
- Tgfbr3 (transforming growth factor, beta receptor III)
- Unc5c (unc-5 netrin receptor C)
- Usp16 (ubiquitin specific peptidase 16)
- Usp9x (ubiquitin specific peptidase 9, X chromosome)
- Yap1 (yes-associated protein 1)
- Zfp69 (zinc finger protein 69)

Structure: ovary primary follicle
Identifier: EMAPA:35631
Parent terms: is a ovary follicle
Child terms with annotated genes: oocyte of primary follicle (39); follicle cell of primary follicle (27)
